Organism: Sus scrofa
Source: Gene Ontology annotations
Aspect: cellular component
Evidence codes: IEA electronic annotation

Genes annotated directly (2):
- VEGFB: part of, IEA
- VEGFC: part of, IEA

Further genes annotated to more specific terms (4):
IGFALS PDGFB VEGFA IGFBP3

GO term: growth factor complex
A protein complex that has growth factor activity.
Identifier: GO:0036454
Parent terms: is a protein-containing complex
Child terms with annotated genes: insulin-like growth factor binding protein complex (2); VEGF-A complex (1); platelet-derived growth factor complex (1)
